microRNA set: NONHSAG048170
Species: Homo sapiens
Database: miEAA, NPInter mature

microRNAs (9):
hsa-miR-106a-3p, hsa-miR-106b-3p, hsa-miR-18a-3p, hsa-miR-18b-5p, hsa-miR-20b-3p, hsa-miR-519d-3p, hsa-miR-526b-3p, hsa-miR-5590-3p, hsa-miR-93-3p
